INS-IGF2 (Homo sapiens): relations recorded in curated interaction databases

INS-IGF2 interacts with CLN5 (BioGRID) [PMID 32296183]; GPR152 (BioGRID) [PMID 32296183].